Organism: Mus musculus
Source: Alliance of Genome Resources curated wild-type expression
Aspect: anatomical structure

Genes expressed here (1):
- Myo10 (myosin X): (TS22, knock-in reporter) PMID:30679680

Further genes annotated to more specific terms (83):
- Kremen2 (kringle containing transmembrane protein 2)
- Pygo2 (pygopus 2)
- Egfr (epidermal growth factor receptor)
- Pthlh (parathyroid hormone-like peptide)
- Nrg1 (neuregulin 1)
- Foxi3 (forkhead box I3)
- Kif18b (kinesin family member 18B)
- Krt5 (keratin 5)
- Btg1 (BTG anti-proliferation factor 1)
- Fzd2 (frizzled class receptor 2)
- Cyfip2 (cytoplasmic FMR1 interacting protein 2)
- Dusp6 (dual specificity phosphatase 6)
- Tbx3 (T-box 3)
- Shh (sonic hedgehog signaling molecule)
- Ifitm3 (interferon induced transmembrane protein 3)
- Fgf13 (fibroblast growth factor 13)
- Hoxd3 (homeobox D3)
- Adamts17 (ADAM metallopeptidase with thrombospondin type 1 motif 17)
- Krt8 (keratin 8)
- Ptch2 (patched 2)
- Tacstd2 (tumor-associated calcium signal transducer 2)
- Arl3 (ADP-ribosylation factor-like 3)
- Edar (ectodysplasin-A receptor)
- Krt14 (keratin 14)
- Myc (Myc proto-oncogene, bHLH transcription factor)
- Trp63 (transformation related protein 63)
- Hoxd11 (homeobox D11)
- Zfp503 (zinc finger protein 503)
- Sox13 (SRY (sex determining region Y)-box 13)
- Rhou (ras homolog family member U)
- Lef1 (lymphoid enhancer binding factor 1)
- Nrp1 (neuropilin 1)
- Krt17 (keratin 17)
- Sp5 (trans-acting transcription factor 5)
- Ascl4 (achaete-scute family bHLH transcription factor 4)
- Sostdc1 (sclerostin domain containing 1)
- Lgr6 (leucine-rich repeat-containing G protein-coupled receptor 6)
- Sox21 (SRY (sex determining region Y)-box 21)
- Wls (wntless WNT ligand secretion mediator)
- Tsku (tsukushi, small leucine rich proteoglycan)
- Fzd10 (frizzled class receptor 10)
- Alcam (activated leukocyte cell adhesion molecule)
- Madcam1 (mucosal vascular addressin cell adhesion molecule 1)
- Nrg2 (neuregulin 2)
- Fgf20 (fibroblast growth factor 20)
- Fzd1 (frizzled class receptor 1)
- Mki67 (antigen identified by monoclonal antibody Ki 67)
- Tnfaip3 (tumor necrosis factor, alpha-induced protein 3)
- Fzd6 (frizzled class receptor 6)
- Gjb6 (gap junction protein, beta 6)
- Nrg4 (neuregulin 4)
- Hr (Hr, lysine demethylase and nuclear receptor corepressor)
- Dkk4 (dickkopf WNT signaling pathway inhibitor 4)
- Zfp157 (zinc finger protein 157)
- Wif1 (Wnt inhibitory factor 1)
- Snai2 (snail family zinc finger 2)
- Hoxd9 (homeobox D9)
- Hoxc8 (homeobox C8)
- Hoxd8 (homeobox D8)
- Nrp2 (neuropilin 2)
- Sdc1 (syndecan 1)
- Ccn2 (cellular communication network factor 2)
- Erbb3 (erb-b2 receptor tyrosine kinase 3)
- Cdh1 (cadherin 1)
- Wnt10b (WNT family member 10B)
- Fgf10 (fibroblast growth factor 10)
- Stxbp6 (syntaxin binding protein 6 (amisyn))
- Rspo3 (R-spondin 3)
- Erbb4 (erb-b2 receptor tyrosine kinase 4)
- Hoxd4 (homeobox D4)
- Fn1 (fibronectin 1)
- Sox9 (SRY (sex determining region Y)-box 9)
- Bnc2 (basonuclin zinc finger protein 2)
- Ifi202b (interferon activated gene 202B)
- Prdm1 (PR domain containing 1, with ZNF domain)
- Ctnnb1 (catenin beta 1)
- Nrg3 (neuregulin 3)
- Ptch1 (patched 1)
- Cdh3 (cadherin 3)
- Hoxd1 (homeobox D1)
- Nup210 (nucleoporin 210)
- Pdzd2 (PDZ domain containing 2)
- Ncam1 (neural cell adhesion molecule 1)

Structure: integumental system placode
Identifier: EMAPA:36762
Parent terms: is a non-neurogenic placode; part of integumental system
Child terms with annotated genes: mammary placode (16); hair epidermal placode (69); vibrissa placode (9)
